TOP1
Homo sapiens, miEAA, NPInter mature

microRNAs (40):
- hsa-miR-1224-3p
- hsa-miR-1243
- hsa-miR-1260a
- hsa-miR-1260b
- hsa-miR-1299
- hsa-miR-144-3p
- hsa-miR-146a-3p
- hsa-miR-149-3p
- hsa-miR-16-2-3p
- hsa-miR-186-3p
- hsa-miR-188-3p
- hsa-miR-190a-5p
- hsa-miR-190b-5p
- hsa-miR-195-3p
- hsa-miR-203a-3p
- hsa-miR-2052
- hsa-miR-24-2-5p
- hsa-miR-26b-3p
- hsa-miR-29b-2-5p
- hsa-miR-3145-3p
- hsa-miR-361-3p
- hsa-miR-374a-3p
- hsa-miR-374b-3p
- hsa-miR-378c
- hsa-miR-382-3p
- hsa-miR-422a
- hsa-miR-4268
- hsa-miR-4287
- hsa-miR-492
- hsa-miR-499a-3p
- hsa-miR-518a-3p
- hsa-miR-527
- hsa-miR-532-3p
- hsa-miR-549a-3p
- hsa-miR-590-3p
- hsa-miR-657
- hsa-miR-766-3p
- hsa-miR-877-3p
- hsa-miR-889-3p
- hsa-miR-892b
